Organism: Homo sapiens
Source: Harmonizome dataset InterPro Predicted Protein Domain Annotations
Set type: protein domain
Association: protein-protein domain associations by sequence similarity to domain signatures
Measurement: association by computational motif search

Genes (12):
- MT1A (metallothionein 1A)
- MT1B (metallothionein 1B)
- MT1E (metallothionein 1E)
- MT1F (metallothionein 1F)
- MT1G (metallothionein 1G)
- MT1H (metallothionein 1H)
- MT1HL1 (metallothionein 1H like 1)
- MT1M (metallothionein 1M)
- MT1X (metallothionein 1X)
- MT2A (metallothionein 2A)
- MT3 (metallothionein 3)
- MT4 (metallothionein 4)

Gene list: Metallothionein domain
Link: https://www.ebi.ac.uk/interpro/entry/IPR017854
